pyrimidine nucleotide biosynthetic process
Candida albicans SC5314, Gene Ontology annotations

The chemical reactions and pathways resulting in the formation of a pyrimidine nucleotide, a compound consisting of nucleoside (a pyrimidine base linked to a deoxyribose or ribose sugar) esterified with a phosphate group at either the 3' or 5'-hydroxyl group of the sugar.

Identifier: GO:0006221
Synonyms: pyrimidine nucleotide anabolism; pyrimidine nucleotide biosynthesis; pyrimidine nucleotide formation; pyrimidine nucleotide synthesis
Parent terms: is a pyrimidine nucleotide metabolic process; is a nucleotide biosynthetic process; is a pyrimidine-containing compound biosynthetic process
Child terms with annotated genes: pyrimidine ribonucleotide biosynthetic process (5); pyrimidine deoxyribonucleotide biosynthetic process (6)
Aspect: biological process
Evidence codes: IBA biological aspect of ancestor; IEA electronic annotation

Genes annotated directly (4):
- URA7 (CTP synthase): acts upstream of or within, IEA
- URA5 (orotate phosphoribosyltransferase): involved in, IBA
- URA4 (dihydroorotase): involved in, IBA
- URA6 (bifunctional uridylate/adenylate kinase): acts upstream of or within, IEA

Further genes annotated to more specific terms (9):
URA3, RNR21, URA1, CAALFM_C111790WA, YNK1, RNR1, DUT1, CAALFM_C114310WA, CDC21
